increased pituitary melanotroph tumor incidence
Mus musculus, Mouse Genome Informatics, Mammalian Phenotype annotations of single-gene genotypes

greater than the expected number of neoplasms derived from the cells of intermediate pituitary that produce melanocyte stimulating hormone and other peptides from the post-translational processing of pro-opiomelanocortin (POMC)

Identifier: MP:0010351
Synonyms: increased pituitary melanotroph tumour incidence
Parent terms: is a increased pituitary gland tumor incidence

Genes whose perturbation gives this phenotype (1):
- Rb1 (RB transcriptional corepressor 1): Rb1<tm1Mlh>/Rb1<+> PMID:7925271; Rb1<tm2Mlh>/Rb1<+> PMID:7925271; Rb1<tm1Brd>/Rb1<+> PMID:12234974; 1 more
